Organism: Homo sapiens
Source: Enrichr library Jensen DISEASES
Set type: genes associated with a disease
Resource: http://diseases.jensenlab.org/

Genes (20):
ADM CALCA CHGA FEZ1 G3V173 NF1 NGF NPY P2RX2 PANK3 PGLS POMC RET SDHAF2 SDHB SDHC SDHD SST TMEM127 VHL

Set: Phaeochromocytoma
